Organism: Homo sapiens
Source: Harmonizome dataset COSMIC Cell Line Gene Mutation Profiles
Set type: cell line
Association: gene-cell line associations by mutation of gene in cell line
Measurement: gene mutation by data aggregation

Genes (250):
TNNC1, SON, ZFYVE28, UBA7, ZNF808, POLRMT, CLDN10, ADORA2A-AS1, SPTBN5, SLC28A2, HGS, STXBP2, OAT, PRMT6, OR5AC2, GSDME, RPL18, LAMC1, UPP2, SH3YL1, TCERG1L, PCDHGA11, HDAC4, KIF2B, GPATCH4,
PARP6, UPRT, HHLA2, SLC17A8, ZNF43, TRAF3IP3, IQSEC3, PRICKLE1, WDR45B, KRTAP4-2, SCN4A, GALC, SLC35F3, HERC2, ATAD5, MOSPD3, ZNFX1, PSG11, CSHL1, GRAMD4, PNRC1, CEMIP2, COL1A1, ANKRD27, IGSF9B,
KIAA1671, RWDD2B, SLC47A2, SETX, CCDC66, SH2B1, PDIA2, MYO9B, TP53BP2, ZC3H6, VCAN, POU1F1, PITPNM2, ENTPD5, ORC2, SEC24A, CEL, TAS2R1, TP53, KRT10, TAAR6, HLA-DRB1, KANK1, PARP14, GPR179,
SOHLH1, FBXL19, SH3RF3, CIAPIN1, MIIP, SLC37A2, COX6A1, PCDHB16, TRAPPC8, LDLRAD1, GRB7, CENPH, OR5H1, PARP2, CACNA2D4, OGA, DHDH, ADH1B, KCNIP2, C2CD2L, TXNIP, HTR1A, MEGF11, PDE1C, ULK1,
CNTLN, GPN3, ZNF512, KRT39, ZBTB11, PDZD2, SPNS3, TFAP2E, CALML6, APAF1, BHLHE22, MUC12, MYBPC2, CROCC, SLCO1A2, TNRC6C, COQ8B, KIAA1549, RNF186, ITSN1, CDAN1, OGFOD2, KRT23, CSMD2, ZNF554,
NSUN5, SPP1, WIPF2, SEC16B, MAP3K10, DHX35, TUBB7P, PTPRF, ADAMTSL2, CIDEA, HK3, AHNAK2, HSDL2, CDH24, PCDH7, ASPHD1, NSUN3, NHS, UNC45A, SHD, DMD, COBLL1, LARS2, UGT2A3, ZNF500,
IGHV1OR15-9, CMAHP, GPNMB, RIPK4, CRIPAK, POLQ, ABI3BP, CCDC15, ZBTB7A, FRYL, AFF3, JAG1, TRPM6, ANKRD11, SIM1, HRNR, KIF15, FERMT2, PDXDC1, PLEKHG3, LMNB1, ACTN2, HMCN1, NCOR2, SSNA1,
ADPRHL1, AUTS2, ACRBP, STK32B, TMCO2, RECQL4, MACF1, MYO15A, FAM90A1, BBX, ZNF627, RHBDL3, KDM3B, SSBP3, TYR, NFASC, MDC1, TTN, KRT5, FAT3, CDIPT, CWC22, IQGAP1, WDR64, CCDC88B,
INHBB, MYCN, TBKBP1, NR2C2AP, SNPH, DDX12P, IMPG1, XIRP2, CTSK, COQ9, MYT1L, PIEZO2, MAU2, TMEM95, GAS2L3, MOK, MLLT3, NT5C1A, CHGA, NUMA1, HEPACAM, XIRP1, CDH10, PIEZO1, FAT2,
HHIPL1, HCLS1, MELTF, PCDHB12, COL6A1, UTRN, KIAA1191, CD46, ACTL6B, CCDC125, KLKB1, GANAB, MKNK1, TSKU, TCP10L2, MTMR8, BBS2, RAI1, WDR31, IFI27L1, GPRC6A, DNAH3, LAPTM4B, KAZN, RNF213

Gene list: H2810
cell line derived from -666 (Catalogue of Somatic Mutations In Cancer)
